Organism: Homo sapiens
Source: Enrichr library Jensen TISSUES (part 1 of 2)
Set type: genes or proteins expressed in a tissue or cell type
Resource: http://tissues.jensenlab.org/

Genes (4383):
SNX10, GANC, RTN3, ERF, LAMC2, VPS16, ACACA, WDR7, MYL12A, NINL, LSP1, DNMT1, TNIK, MMADHC, NAA50, SAFB, IARS1, SIPA1L2, PSMC3, FARSB, REEP1, ERH, MMP25, ELAVL3, ILRUN,
LZTR1, SCYL2, GRM4, TMEM165, CCDC85B, RASSF2, TCEAL1, DNM1, SNX22, CSF1R, BEND5, VBP1, LMTK3, FOLR1, MYCBP2, ZDHHC7, IPO5, CCNDBP1, EIF3B, ARL6IP5, YTHDC1, AEBP1, OPALIN, PSMD13, PLPBP,
RAB3GAP2, PLEKHB1, ANXA6, TAF1D, EIF3F, RPUSD3, CENPS-CORT, TRIM9, RPL24, GAS2, ZNF365, LRRTM2, MAX, TNFRSF10B, RCN1, RBPJ, AMPD2, SCLT1, TARS1, WDR26, PRCP, RMDN3, USP14, DYNLRB1, SRCAP,
RAPGEF5, KCNK1, UBQLN1, MDH2, IPO13, UGGT2, DBP, SPATS2L, DPY30, DHX30, ATXN2L, NDUFS5, MAPKAPK2, ZBTB9, ATP5MC2, DCAF7, SEPTIN7, LARS1, IGSF5, SCG5, STOX1, TP53BP2, VPS72, ADM, HSPA2,
GPR37, BSG, C5orf24, C14orf132, ADO, YY1, TRAPPC3, WLS, LRPAP1, MSMO1, ANAPC13, DNTTIP1, DVL1, MAP10, ASB8, SPAG17, EEF1B2, RPS17, DBNDD2, PDHB, RALBP1, DPY19L4, CCDC9, GON7, NRXN1,
NAP1L2, TYK2, EXOC3L2, CUL3, PIP4K2B, CAMK2G, TNPO1, YLPM1, INSM2, TIMM9, HTT, MRTFB, KIFBP, HEMGN, LPCAT4, PLAUR, EIF6, SYT1, ATXN10, ASAH1, DLG1, TIGD4, USP5, ADAMTS1, NRCAM,
ZSWIM5, SRP14, TNS1, DECR1, SPRY2, RBBP8NL, GNAI2, AK2, TET3, DDX5, BBS1, PLCD1, CAPRIN1, ADGRL3, DCP2, GAS7, SLC35E2B, FOXO3, MLF2, HRAS, TSC1, PSIP1, MID1IP1, FBRS, PSMC4,
HEXB, KRTAP4-2, LAPTM4A, GSTK1, ENOPH1, GJA1, TIMM22, ESYT2, R3HDM1, DYDC2, NAPA, HMOX2, AZIN2, BNIP3, CRELD2, TMEM147, EIF4H, S100A10, XRCC6, ASRGL1, HDAC6, HSPB8, CILK1, GUCY1B1, KCNN4,
DOCK4, UBA6, GRINA, TMEM254, EXOC4, CDK2AP2, CIAO2A, NPRL2, HTRA1, CLDN15, JAKMIP3, CTSB, MRPL20, TMEM196, PHYHIP, FBXL14, TFPT, EIF4G2, ST8SIA6, PPP1R3C, ST3GAL4, PANK2, SERTAD1, SOD2, MARVELD3,
TBC1D8, HS3ST2, TUB, HNRNPH3, ARV1, EIF5A, ARHGEF25, HAGHL, TRIP6, ALKBH4, SF3A3, AAMDC, DALRD3, ZNF521, PSMD12, CCDC73, TARS3, RGS7, MT3, GATD3, SNX5, C3orf18, FUT8, CHGB, HDGFL3,
IFT80, ZBTB22, GSN, CFAP97D1, ZGRF1, LBX2, RTKN, HNRNPA0, TIMM17A, COX7C, EPB41L5, RAB4BP, TTYH2, TUBB, HDAC1, COX6C, YIPF6, STAT3, GTF2H5, ABCD3, ARHGAP32, CUTA, PSMD11, ITGAE, CYRIB,
RNF44, SHC3, ANKRD42, KCNQ2, TNRC6B, KDM1B, IQSEC2, RETREG1, SMARCA2, MRPS18B, VAMP2, FBXL3, ZNF526, MNT, ZNF816, GTPBP4, ARHGAP42, KDM2A, NAALADL2, PGAM1, PSMD10, YARS1, UBE2E1, FAU, BIRC6,
ATP13A4, EGR4, CTSF, C5orf15, GDPD1, ZNF605, TAB2, TCEANC2, TIMM23B, PRKCA, CCDC186, RHD, SLC11A2, EBAG9, TRIM33, ADAM10, ACAT2, ZNF594, ATP1A3, TMEM160, B2M, CLINT1, CMPK1, PTRHD1, ZNF284,
ARID5B, COL6A1, TUBA4A, ANK2, ZC3H11A, ENTPD4, AMT, TNFRSF21, EML4, GPD1L, ZUP1, PRRC2C, OGFR, PIP4K2C, EPM2AIP1, YWHAB, STMN2, THOC2, PCDH12, NTRK3, RAP1GAP2, FAM53C, PCSK1N, RPL37A, PKM,
GLMP, METTL15, CEP57L1, MIDN, NRGN, PINK1, MEGF9, ABCB9, SLC10A7, EIF1AX, GABRR2, COX7A2L, ZFPM2, CLTRN, ANKRD13C, OGT, CLTA, PSMD2, ZCCHC24, CRCP, RPL34, SAPCD1, LRP11, AP1B1, HNRNPM,
ADAM32, NLGN4X, AP2M1, HPRT1, U2AF1, UQCR11, OPCML, SEC63, RPRD2, FAIM2, FAM184A, RNASEH2C, PDP1, PUM1, MXRA8, COPS9, ARHGAP18, G3BP2, DNAJA1, FAM131B, ZDHHC8, IMPA1, ATP5PD, RRP1, PJVK,
ARHGEF3, RGS6, CD9, KIAA1586, TXNDC17, CPTP, DDX47, TPM4, GANAB, FUNDC1, EPHA4, GTF2A2, KLHL9, RPL8, RIDA, IARS2, CPT1A, H2AZ1, WDR47, WDR41, TMEM134, CENPL, DNAH17, FLRT2, RBM22,
PHF20, LIME1, RPL26L1, BAIAP2, MAPKBP1, ZFAND4, MBTPS1, LZIC, NDUFS2, CLK3, EIF2S2, PRKG1, H2AX, RHOC, SEC24A, SPARC, WNK1, AKAP8, TAGLN, ZNF462, RCOR2, PTAFR, BTNL3, PLCB1, WASF3,
SYT4, KRAS, POLR2A, KCNC1, PATJ, ITM2A, RGS22, TAF15, ZNF7, PILRB, HDAC3, RBFOX1, CCDC117, MYO9B, GAD1, SLC39A1, ZNF554, SFPQ, SRRD, DDX49, ARHGAP26, RPS11, AGPAT3, F8A2, NIPSNAP2,
DNM3, KIDINS220, CASP9, MECP2, PFN1, KCMF1, KCND3, GMPS, PLEKHJ1, ARHGAP10, ENTREP2, GCSH, HSPE1, FAM162B, CHST9, ZMIZ2, TMEM151B, SMARCA5, EXOC1, NAA16, NUP93, COL16A1, MRPL50, MFSD2A, SUPT5H,
MUS81, GOSR1, S100A13, LMO3, ATXN1, ARMCX6, MAPK8IP3, TSPAN7, TLK2, COPS3, PPP1CB, TMEM14A, AGAP3, PPP1R16B, ZBTB4, HOXC13, PDGFC, MCF2L, MAB21L4, COL24A1, GTF2F1, SRPK3, TRA2B, LEMD3, DRC2,
NCK2, TBC1D17, DNAAF5, UBN1, SUMF2, GPRC5B, RNASEH1, SRP72, DHX36, PLA2G2C, PRX, CUBN, GINS2, CIRBP, PTPN13, AC115618, UBAP2L, ZFR, GLO1, OFD1, ARF5, MSI1, KHDRBS3, SCN2A, NUMBL,
ACIN1, RFPL1, HERPUD2, HNRNPH1, SPATA2L, GDPD2, KCTD7, STIP1, ADNP, TMPRSS15, QDPR, DDIT3, PBX2, NFE2L1, ZSWIM8, ARMCX1, PLEKHG6, TNKS, NDUFB5, H3-5, AP3M2, HIPK2, METTL26, MEF2C, STAU1,
VSNL1, TUBB4A, JADE1, DGAT2L6, LIF, MRPS23, PRUNE1, NOLC1, RPS4Y1, SH3GL2, UBA1, RTN1, UBE3A, COX7B, PPP2R5A, GPX4, PSMA6, PTPRK, USP47, NDUFS1, CCT6A, RNF103, CCNG1, TLN2, RAD54L,
PIK3CB, ID2, WIPF2, TMA7, VAMP4, SCD, AKR1B1, ARRDC1-AS1, HNRNPU, IQSEC1, TRAPPC12, PAM, KMT5C, ST3GAL5, NHP2, ARFGAP1, RNF121, COX17, SON, NGRN, PRPSAP1, PCDH10, FUBP1, PRNP, ARHGAP22,
G0S2, LIMCH1, BANF1, C16orf78, RAB27A, XPO1, ARPC1A, MCTP1, FEM1C, CEBPD, RCHY1, RPL35A, RDH11, CABIN1, APEX1, NAP1L3, ECSIT, HUWE1, TESPA1, VGLL4, OAZ1, ANXA5, IVNS1ABP, VGF, NEBL,
ZMAT2, DUT, KDM3A, SMDT1, STEAP3, CHD4, BTBD6, ARPC5, TAX1BP1, STK40, PCDHAC2, CHPF, RACK1, AKAP12, LAMP1, CBX6, ZDHHC11, NOSIP, NLRP1, C1orf87, TTC3, HEXIM1, MARK3, SAFB2, IRAK1,
GAB4, FPGS, PSENEN, MAP3K11, ABCA13, USB1, LMBR1L, LUC7L3, PPP2R5B, ITGA9, COPS6, SCFD1, DHRS1, CARS1, TMED10, DDRGK1, EIF1, SRI, ZBED10P, SUDS3, PGBD2, PER3, GRIN1, BNIP2, XPO6,
SMYD2, DRC4, ITFG1, VAMP3, SMARCD1, MIF, MRPL57, DSTN, NFU1, PREPL, DGKE, LCMT1, PRKCQ, LIN28B, NPPA, DXO, DIRC1, INF2, UCMA, NPLOC4, NIN, ENC1, RPS3A, MRPL18, TXNDC11,
RSF1, RBMXL3, MAGI2, PHLDB1, LAMTOR3, GLUD2, ERP29, FMR1, COMMD8, TEX2, ICAM1, UNC13C, TOR3A, RPL9, TM9SF4, UBE2E2, FGFR1, CDC14B, MRPL24, RAB2A, KBTBD11, PRPS1, FSTL1, ARPP19, HAMP,
POLR2K, MAP1LC3B, RPL35, NME7, CALU, MRPS5, PJA2, SS18L1, ZNRF2, PUF60, RNF7, SEC16A, FBXW9, ATP6V0E1, CALCOCO2, EIF2AK4, MMS19, CYP51A1, ETS2, SHOC2, TCTN3, ELOC, TNPO3, SYP, MOAP1,
CIT, RTN4, ACP1, LARP1, MYL10, ENDOD1, GALNTL5, OR52K1, KRTAP3-2, ATP6V1B2, TSC2, KDM4A, CHD8, GPATCH4, SNRPF, PHLDB2, TOMM40, NCOA7, OR8J3, SH3BGRL3, RAN, PPHLN1, PIN1, LIMS4, ITPK1,
LSAMP, KAT2A, ETNPPL, NDUFB9, NAT10, MGAT1, PIGO, GOLM2, TMEM222, SPINK4, TMX3, RUSC1, ARSG, PDCL2, PSMB5, DAZAP2, LRRN3, NGLY1, SERHL2, CMSS1, KCNH6, PCSK2, CSRP1, FSCB, TRIR,
SLC39A6, SDHAF4, SLC7A1, ARTN, DHRS4, NDFIP1, AVPI1, FAM168A, TMIE, MMGT1, SCAND3, SPINT2, KYAT3, ECPAS, MRPL11, MPC2, MRPL40, MISP, IRF2BP1, IRF3, ROMO1, GALNTL6, MT1M, LYSMD4, SREBF2,
ARF3, IRGQ, SEC14L2, ELP3, FKBP8, H2BC26, COMMD9, TFDP2, COPB1, CTNND2, TMX4, RRBP1, PRMT9, SLC22A17, RAB15, C11orf58, PDCL3, CASC3, RUSC2, R3HDM2, MAP4K4, PRICKLE1, ZC3H6, PDIA3, PSMG2,
NSF, C14orf39, ZHX1, TMEM109, PEG3, MRPL33, MRC2, CTSD, ERCC1, KIF1C, LAMA1, CUEDC2, PLPPR4, FABP2, RBMX2, LMBRD1, CSNK1D, SCAP, HMGCS1, LRRC4C, TET2, PRADC1, SRSF6, SACK1B, RPL36A,
NDUFV2, REPIN1, MAP7, PPP2R5D, PRPF3, CHMP1A, BROX, PACSIN2, LSMEM2, NARS1, C1orf216, CES2, LENG1, IGFBP5, PCBP1, SCRN3, CORO7-PAM16, LMO2, C2CD3, BECN1, ANKMY2, MPHOSPH8, HLCS, ADAMTS3, TXN2,
CAGE1, MIB1, PSMB3, ATG12, RETREG2, PIP, RUVBL1, SLC25A18, LSM3, EEIG1, PARL, GPR153, PIP5K1C, WNK4, MAP2K3, AIMP1, PFKFB3, FKBP1C, UBAC1, CTNNA1, CRYBG3, PPM1K, ETFA, CHPT1, RAC1,
CHLSN, MRPS25, SLC6A17, ABCE1, HECTD1, NCDN, PRKACB, LHFPL2, IQCJ, CEP170, POLG, TLK1, TRMT61A, CARM1, AMD1, COBL, RCBTB1, RAB3GAP1, TCF4, ITPKB, PKIA, HDGFL1, HNRNPR, ZIC2, USP22,
USP9X, SNW1, BUB3, SMG5, COL4A2, ITPRID2, CCK, C1orf122, KIF3B, TMTC1, METTL14, AKIRIN1, RBM3, GDF11, RPL32, DPP7, AP3B1, NMNAT2, MBL2, JPT1, SECISBP2, NCAM1, TKT, UNC119, VPS36,
YEATS2, UBE2Z, SRSF11, TAGLN3, RPS4X, KIF5B, COX6A1, XAGE2, KGD4, FKBP4, COL27A1, KLHL38, PPP1R3B, ST13, FAM111B, MICU2, PPP1R1A, FUZ, SLC12A7, SARAF, ZNF91, TCOF1, IFNGR2, REEP5, ADD1,
BNIP3L, ADCY1, SERINC1, NTAN1, EPB41L1, KCTD2, CIMIP2C, NDUFS6, PPP4R3A, PROSER2, PGAP2, ATP2B1, APOC2, CBX5, PDLIM4, MAPRE3, CIAO2B, KCTD12, DRG1, PPA1, PCNP, BCL11A, NUDT4, DCXR, CCDC125,
PICALM, MZB1, MPV17L2, PMP22, ARFGEF2, NOM1, DAG1, MTSS2, PRICKLE4, SRM, RIMS1, SACK1A, ATP6V1G1, MDM4, MCM3, ARB2A, SLC26A9, SGSM3, MCCD1, CD109, NISCH, MUM1, MSH5, DHCR24, CYP4F2,
SURF1, GPI, COPE, GAPVD1, FGF13, DNAJB1, NDUFS3, TMEM163, MGST3, SERGEF, C1orf115, PTOV1, SF1, PPIL4, PSMB2, WDR12, TMEM130, MORF4L2, SNRPD2, SDF4, CASD1, LRRC59, WDR6, NCALD, FAM120A,
OTUD6B, DGUOK, GGPS1, LZTFL1, ZDHHC6, TAMALIN, CREB3L3, RASAL3, FADS1, APMAP, PRKCB, ADGRL1, FADS2, BOK, PLP1, GFER, GIGYF2, P4HTM, PITHD1, RNF115, TYW5, IPO7, E7EQL1, RPL11, RAB31,
S100A5, ZNF721, SF3B1, PRAM1, BCL2L2, MFN2, AQP6, BCLAF1, TENT4A, PAN3, TBL1XR1, CHKA, MYH10, KATNIP, ADD2, COQ9, CELSR2, MCFD2, TPT1, RAB2B, MARK4, ERBIN, ACOT8, SPOCK1, CNOT7,
C15orf61, PTPRD, ATAT1, RPS23, HOPX, RPF2, LIPA, ATP1A2, SLC17A7, GRHPR, AKIRIN2, SV2A, TFRC, ZC3H15, SPG21, ADH5, BRINP1, CFAP298, CAMKK2, RPS21, NDUFB10, BRD2, SLC37A3, DCAF6, BSN,
MAP6D1, EIF3CL, UBR3, NKAP, AZI2, STX12, UBE2Q2, TTN, PITPNM1, CEP104, TSLIG3A, NR3C1, AZGP1, ETFB, ARF1, SCD5, SELENOT, CSGALNACT1, RRS1, SLC38A10, FUS, HDHD5, ATG13, AK1, SQSTM1,
SERINC3, GABRB1, MRPS35, TCEA2, RPL21, STK26, CLTC, RRAGC, PFKL, FXYD1, PRKAG1, SRFBP1, REM1, MTMR6, DEGS1, EMC7, SLC38A11, SSR4, RGCC, PHF6, R3HCC1, SNRPC, EFR3A, PTPN4, LRP10,
USP48, LYPLA1, ABHD14B, DCLK1, LSG1, GARS1, CENPB, TIRAP, HECA, DDX19B, MAOA, RPS5, PUM2, DUSP26, NASP, DYNC1H1, FBXO21, FBXO16, TACC1, NAAA, PTDSS1, FUT3, PCP4, ZNF181, TMEM214,
CEP15, SHTN1, CAMTA1, SNX25, LRRC58, BIN1, YPEL1, COMP, OR7A10, GSTO1, FMN1, NRK, NEDD8, SRL, SPTLC3, ESCO2, RANBP6, ABAT, HSPA12A, SEC14L1, MXI1, PGLS, CELF2, IFT57, ATP6V0B,
GLRX2, FABP7, ZNF678, SLC6A8, DHX15, BCR, ALDOC, PTK2, MIEN1, ISL2, DYNC2LI1, MRPL41, SLF1, CFAP300, PCBP4, SERF1B, ATP13A3, APOL3, PPP6R1, METAP2, DCLK3, RHCE, FDX1, CEP20, NUDT1,
DNAJB9, MBNL1, STUM, PPP4R1, ACAA1, ILK, TM6SF2, MSANTD3-TMEFF1, GCC2, TPP1, ISG15, THOC7, SNRNP27, SAMD11, S100A1, ARGLU1, ARHGEF9, NMB, CEBPB, F8A1, SH3KBP1, UBE3D, EAF1, PRPF8, EIF2S1,
RB1CC1, SUGT1, SEC11A, AFTPH, GP1BB, ZNF813, ANGEL1, IGSF9, CAPRIN2, MAP1B, RPL15, LPIN2, NUP210L, NAA20, ATG4D, PMS2, GNG3, MORF4L1, KHDRBS1, HDDC2, TMEM115, ISCU, RBM14, CLK1, IFFO1,
BAZ2A, SLC28A1, CNTN4, KCNS1, BHLHE41, TK1, CD200, ATP2A1, CUL1, DTX4, PGM2L1, MCL1, PPP1R14A, APLP1, KEAP1, PARP8, ARHGAP45, SSBP1, ARRDC1, CAMK2N2, PDCD4, LANCL1, SF3A1, ITGAL, CLEC2B,
EVPL, PFN2, SLC17A8, MAEA, GAS2L1, NDUFV1, PLCD3, DEPP1, NCOA4, NRDC, CABP1, SUGCT, ENSA, CYSTM1, METTL3, ZNF768, NCAPG2, UBE2G1, CFAP43, NSMF, DDX59, PNRC1, USP7, FAM216A, EPHB4,
COX8A, VPS51, ATOH8, BCAS2, PFKP, TNFRSF12A, MYBL2, ARMCX3, NTRK2, HSP90B1, SELENOW, CRY2, LITAF, CGAS, VDAC3, OAS3, NDUFA10, PGRMC2, LAPTM4B, RAB5C, CAPN2, SLC6A1, PYCR1, MCAM, RPA1,
BBS2, ACSL5, PPP3CB, CREB3L1, MDH1, FLNB, ZC3H7B, CORO2B, SDHAF1, PAQR4, SCGB1C1, MARCHF6, PLPP1, TAF7, CSTPP1, KIRREL2, DICER1, ZNF609, SEC16B, XKR8, ATP5MJ, SMS, NDUFB1, BLTP3B, HNRNPA2B1,
ADCY5, LRRC8A, FAH, ROGDI, SUB1, ACTL6B, VDAC2, SPATA31G1, BTAF1, DMRTB1, BTBD3, WDR83OS, MAGOH, CXCL14, COPRS, RPL18, LSM12, DTD2, CHMP4B, ADIPOR2, CACNA1A, PBX1, CLASP2, ERLEC1, PACS1,
RERE, RPL41, SCO2, MNMIP1, REC114, ULK4, ERP44, GNA11, CNRIP1, PDE2A, NDRG2, CHST1, NFIC, MAPK6, PARK7, EPRS1, NDUFB3, KPNA2, UBXN1, FUBP3, EIF1B, SERF1A, MRPS11, INTS3, SERP1,
JUNB, CYRIA, FKBP3, CDK11A, NR2C2, ARL4C, BABAM1, STOML1, TMEM117, SCAMP3, LYSMD1, NEFH, IER5, EMC3, KANSL1L, RPS24, BASP1, MARS1, PHPT1, NDUFC1, COX19, FOXJ2, HNRNPUL2, RICTOR, SCP2,
NPM1, ANKRD10, EVA1A, KCNH3, RMND5A, SLC25A5, SUMO4, CDK5RAP3, DPP10, RPS27A, LRIG1, NACC2, IGFBP6, CADM1, NFASC, ASAP2, CSTF2, ACYP2, GTF2H2C, SLC22A9, PPP2R1A, RAP2A, ERGIC3, SEC13, PYGO1,
PI4KB, RGS5, FUT9, MKNK1, PNPT1, UBA52, EIF3L, CRYM, ADRM1, RGL1, TFE3, TRAPPC2L, PCDH11X, ZNF574, C1D, ASNS, SKIC8, SH3GL1, SH2B3, COX7A2, PTTG1IP, MRAS, LILRA4, NT5C1B, ZNF692,
SATB1, TCF20, UBR1, RNH1, CNP, CLU, SUCLA2, BZW2, ATP5PF, SLC15A4, XPO7, FBXL7, PTGR1, ASMTL, RNF13, EIF2B2, SYPL1, FUT7, SLCO4C1, CPE, EXOSC3, RSRP1, APOO, NFYB, WARS1,
SCN1A, RPS27L, MARCHF4, DDR1, GSTA4, BEX4, FAM3D, PLAAT3, DPF1, DHFR, AP1S3, ACLY, EVL, FURIN, MTRFR, UQCRH, SHKBP1, GDE1, MOB3B, PYM1, NCLN, PEX12, PHACTR1, SPON2, ZMPSTE24,
CMC4, HSD17B4, NME1-NME2, BTBD16, STAMBP, ACAA2, SRP19, GRB10, VAPB, EDRF1, ATP13A2, INPP5F, CRTC3, ACADS, WTAP, SPRYD3, LTBR, CNDP2, PSMD6, DNAJC25, SEPTIN9, BRPF1, RHOT1, BCAN, PAK4,
CTSL, B3GLCT, NDST1, PIANP, SLC40A1, CHGA, SEMA4D, DDX55, UBTF, ATP6V1F, BHLHE40, LOC101060037, CDC16, TMEM54, ATP6V0E2, B3GNT4, BRD3, TMED1, UBE4B, GABARAP, NLRX1, GAMT, DMKN, APLP2, SERPINE2,
PSMD1, EIF3H, PHF20L1, MRPL3, PCF11, TM9SF3, RAD21, PBXIP1, SPCS2, SLIT2, STX19, DNAJB12, AHI1, SLC39A11, PLIN3, GKAP1, VCP, NFAM1, IBSP, TEX261, SLC35A2, ZNF30, FAAP20, KLC1, PTPRZ1,
RAB11A, NEU1, RPL36AL, GABARAPL2, NAA60, NLGN1, ZNF546, ZBTB44, TCEAL5, HPCAL1, NCAPD3, MRPS33, RFTN1, PIP4K2A, TLE2, TBCB, PEPD, PLEKHA7, HNRNPL, TPM2, COPS8, PTK2B, BCAS1, CLDND1, IMMP2L,
SUZ12, BACE1, GIPC1, RPL37, MCM7, NDUFB2, NECAP1, CHRNB2, CELF4, RAB10, PRODH, 61E3, RANGAP1, COX14, SLC7A5, ARHGAP33, MAGED2, SUPT16H, SACM1L, SFSWAP, GBP4, DAD1, ZNF83, HIP1R, PRRC2B,
ASAP3, SLC49A4, UBE2M, GUK1, RNF167, LONP1, CDRT15, VPS39, SLC26A7, DDX42, GNL3, OCSTAMP, SH3RF2, ECH1, NUCB1, KHSRP, DUS2, ANKRD16, ARHGAP44, SNTA1, NAT16, CSN2, STK39, ZYX, AGO2,
EPHX1, NDUFAF3, CAP1, CASK, ARHGEF17, STMN4, H3BLX2, FAM3C, LMAN1L, RPS3, TDRD9, CANX, TRIM13, NADK2, PON2, PMPCB, ATP1B2, FBXL12, FAM153B, CPSF2, ANXA11, NELFB, RBM25, NBL1, ERAP1,
MRPL47, PGAM4, CTDNEP1, CYP46A1, CMPK2, TSSK3, BEX1, MYC, TOP1, RIGI, SASH3, PPP2R2B, HECTD4, FBXO9, SLC30A9, RHBDD3, RNF135, RRAGA, CCT5, A1CF, FAM234B, PNPO, FAM32A, RPL22, INSIG1,
FSCN1, MEPCE, GCOM1, PURA, NOP53, CYB561D1, IER3IP1, SART1, RNF187, C1orf198, CHID1, SNRNP48, TRAK2, PPM1A, ABITRAM, MADD, MRPL48, UQCRB, PRSS23, C1orf52, KIAA1143, BSDC1, SNX32, RAB8A, ZNF565,
CNPY3, SNRNP200, PAGE3, HCFC1R1, PELP1, COL28A1, CHURC1-FNTB, GGCT, SLC25A36, KDELR2, PAAF1, VAMP1, COG1, STX10, CDH8, PRTFDC1, MRPS26, COPS4, TIGD5, MRPL28, UROS, FBXO41, SRSF2, RBM17, CRACDL,
DYNC2I2, FBXO8, AGT, PPT2, VPS37C, FAM171A1, DRAP1, MBD3, RSL24D1, TLE5, ZNF706, COX6B1, TUBG2, ATP6AP1, RPAIN, QSOX1, BLOC1S6, NCSTN, IRS2, GAP43, RASEF, SDR39U1, TSGA10, NUCKS1, MRM2,
SLAMF7, IFI30, DHX16, CTBP2, LONRF1, ZNF236, ZFAND3, MAGEF1, YY1AP1, H2AC21, AP3S1, TRIM63, FBXL5, QKI, DYNC1LI1, COPS5, RBFOX2, DENND4C, OLA1, FAR2, DDHD1, IFI35, SLC71A2, SNHG32, CALY,
GMFB, RAD23B, P2RY6, CRMP1, TYRO3, PSTK, MKRN1, AASDHPPT, DHRS7, CPSF7, PRR12, ADCK2, RPS15A, WSB2, CLIC4, BLTP1, SAMD9, RPLP1, SKA2, TMSB10, SRPK2, EEF1D, QNG1, PSMD4, MISO1,
ZNF791, ATP1B3, KIF13A, ADAMTS19, LIPE, MAP2, ZBTB18, MMD, PRMT1, KCTD1, PLTP, BICRA, FXR2, SPP1, CDIPT, SCG3, STRA13, ZMYND11, TCF3, SST, JUND, KLHDC3, GABRA2, RPL17-C18orf32, ADAMTS15,
ORAI3, PFDN5, EML6, GTF2E2, CALR, C2orf69, XPO5, TSPYL5, BRMS1L, NOTCH2NLA, TCEA1, RAB13, RGS16, HINT1, ANP32B, NAPRT, ATP6V0A1, SPCS1, SAA1, PPP2CB, SAMD10, EGFL8, FAM153A, APBB1, HK1,
SF3B3, RCAN2, CIDEB, WDR45B, RAB1A, CKMT1A, OPTN, SLC25A4, RPS25, HSF4, MMP19, RABGAP1, CHD6, SNRPB, METAP1, DDHD2, MUC19, CAB39, HS6ST2, AWAT1, HSP90AB1, FLYWCH2, RHOB, CNIH4, RPN1,
AKTIP, ARVCF, TICAM2, RHEB, RBM6, CNOT9, CAPZB, PPP6C, HDAC2, SCNM1, MAP1S, HELQ, FHIT, ZNF189, SUCLG1, MED10, CALM2, ABHD17A, ANKAR, NPC2, CCDC83, SMN1, SEL1L, MAG, HDAC7,
CLNK, CSNK2B, ALDH2, CCNY, SEPTIN2, TMED2, LIPI, ONECUT2, CUX2, LRP1, EFCAB14, DDX53, PRELID1, ZMIZ1, CHMP7, HNRNPH2, NOP10, LAMTOR1, MTHFS, PLS3, GCA, LAP3, TAPBP, ABCA5, SIRPA,
CEP128, ZNF579, PPP2CA, H3-3B, ALDH9A1, XPNPEP1, GABPB2, VMP1, SLC8B1, BBC3, ACTA2, SLC39A13, KIAA0930, TCEAL3, RAB40B, SMPD4, DDX18, DEK, PLPP3, LSM7, RAB1B, FAM8A1, RBM39, TERF1, ZFC3H1,
LRPPRC, MYCBPAP, TECPR1, GFOD1, GCN1, PRCC, CCER1, MAN2A2, PRKAR2B, GLUL, HNRNPK, HMGN3, APOE, CDC42BPA, PSD, IKZF1, SYF2, KPNA6, LSM1, CDAN1, METTL9, CDH18, TGM7, PDIA5, USPL1,
DOCK3, TGOLN2, GLG1, CKAP5, ZCRB1, ZFAND5, NDUFA9, TAP1, RNASEK-C17orf49, TERF2IP, NOP56, NR2F1, NDRG4, PTP4A2, BEX3, PRKAR2A, LGI1, MPPED1, NRSN2, PTPN18, PJA1, ISY1, ZNF629, MYO7B, C19orf53,
UBE2Q1, CHI3L1, DMGDH, GAR1, ADGRD2, SF3B2, FRA10AC1, NACC1, MKRN2, FMNL2, TOR1AIP2, KIF5C, SYNJ1, AGAP1, CYB5R5, LRRC7, SLC25A6, SNX17, HMGCLL1, DAP3, RFTN2, ATP6V0C, PPIG, ANAPC11, SATL1,
SLITRK3, KTN1, MED15, SATB2, OXCT1, TFAP4, PPM1G, CAMKV, DYNC1I1, ATOX1, EHD4, CST3, C8orf33, LRRFIP1, DYDC1, NAP1L1, OSBP, BCL7B, MAPK8IP2, HAGH, MRPL52, KRT8P11, CFAP410, KLF2, ZNF428

Set: Subthalamic_nucleus
